rDNA binding
Nakaseomyces glabratus CBS 138, Gene Ontology annotations

Binding to a DNA sequence encoding a ribosomal RNA.

Identifier: GO:0000182
Synonyms: ribosomal DNA binding
Parent terms: is a sequence-specific double-stranded DNA binding
Aspect: molecular function
Evidence codes: IEA electronic annotation

Genes annotated directly (1):
- CAGL0M05159g: enables, IEA
